# DNA-(apurinic or apyrimidinic site) endonuclease activity

Organism: Mus musculus
Source: miEAA, miRPathDB GO Molecular function mature

microRNAs (1):
mmu-let-7a-5p
